Petasospora fabianii: curated Gene Ontology annotations
Source: UniProt-GOA
Evidence codes: ISS sequence or structural similarity

mitochondrion (cellular component, GO:0005739)
- EAT1 (Ethanol acetyltransferase 1): located in, ISS

acetyl-CoA hydrolase activity (molecular function, GO:0003986)
- EAT1: enables, ISS
